Organism: Xenopus laevis
Source: Gene Ontology annotations
Aspect: cellular component
Evidence codes: IEA electronic annotation; ISS sequence or structural similarity

Genes annotated directly (1):
- pdcd6ip.L (programmed cell death 6 interacting protein L homeolog): located in, ISS; IEA

Genes annotated directly: located in, IEA (6):
kif23.L, arf6.2.L, arf6.S, kif23.S, arf6.L, arf6.2.S

GO term: Flemming body
A cell part that is the central region of the midbody characterized by a gap in alpha-tubulin staining. It is a dense structure of antiparallel microtubules from the central spindle in the middle of the intercellular bridge.
Identifier: GO:0090543
Parent terms: is a cellular anatomical structure; part of midbody
